Regulatory T(Treg) cell, Nasal mucosa
Homo sapiens, CellMarker 2.0

Cell Ontology: CL:0000815
Papers: Innate and adaptive nasal mucosal immune responses following experimental human pneumococcal colonization. The Journal of clinical investigation 2019 (PMID 31361601)
Tissue: Nasal mucosa
Condition: normal

Marker genes (1):
- IL2RA (interleukin 2 receptor subunit alpha): reported as CD25; experiment (PMID 31361601)
